Abnormal Gallbladder Morphology MP:0005084
Mus musculus, Enrichr library MGI Mammalian Phenotype Level 4 2024

Set type: genes associated with a phenotype
Resource: http://www.informatics.jax.org/

Genes (33):
Afdn, Akap13, Asic3, Blvra, Brd2, Cand1, Cftr, Evc2, Foxf1, Frem1, Gpbar1, Lrrc17, Lrrtm2, Pebp1, Pkhd1, Plcb4, Prmt7, Rbbp4, Rnf208, Rnf5, Sack1h, Sema6c, Shank1, Shisal1, Sik3,
Slc10a1, Sox17, Sox4, Sox7, Sult1a1, Tent4a, Tmcc2, Tprg1
